LINC00922 (long independently transcribed non-coding RNA 922)
Homo sapiens, LncTarD

Positively regulated targets (1):
- CXCR4 (C-X-C motif chemokine receptor 4): Lung cancer, ceRNA(miR-204), cell proliferation(+);cell migration(+);cell invasion(+); PMID 31287095

Negatively regulated targets (1):
- LZTS1 (leucine zipper tumor suppressor 1): Colorectal cancer, DNA methylation, cell metastasis(+); PMID 33637680
